Organism: Homo sapiens
Source: Enrichr library UK Biobank GWAS v1
Set type: genes mapped to variants associated with a trait
Resource: https://www.ukbiobank.ac.uk/tag/gwas/

Genes (12):
ASIP, CDK5RAP1, CHMP4B, DPEP1, JAZF1, MMP24, NOX4, PIGU, PXMP4, SPATA33, WSCD1, ZNF276

Set: Self-reported malignant melanoma 20001 1059
